Organism: Dictyostelium discoideum
Source: Gene Ontology annotations
Aspect: biological process
Evidence codes: IEP expression pattern; IMP mutant phenotype

Genes annotated directly (3):
- efaAI (elongation factor 1 alpha): acts upstream of or within, IEP PMID:7797506
- roco4 (ROCO family protein kinase): acts upstream of or within, IMP PMID:34568343
- catB (hypothetical protein): acts upstream of or within, IMP PMID:12788229

Further genes annotated to more specific terms (24):
adprt1A, adprt1B, adprt3, adprt4, catA, ccs, DDB_G0277349, DDB_G0286613, DDB_G0289141, hspI, hspK, hspL, mhcA, pARTf, pARTg, pkbA, sod2, sodA, sodB, sodC, sodD, sodE, sodF, trrA

GO term: response to reactive oxygen species
Any process that results in a change in state or activity of a cell or an organism (in terms of movement, secretion, enzyme production, gene expression, etc.) as a result of a reactive oxygen species stimulus. Reactive oxygen species include singlet oxygen, superoxide, and oxygen free radicals.
Identifier: GO:0000302
Synonyms: response to active oxygen species; response to AOS; response to reactive oxidative species; response to reactive oxygen intermediate; response to ROI; response to ROS
Parent terms: is a response to oxidative stress; is a response to oxygen-containing compound
Child terms with annotated genes: response to oxygen radical (10); cellular response to reactive oxygen species (18); response to hydrogen peroxide (8)
